erythropoietin receptor activity
Sus scrofa, Gene Ontology annotations

Combining with erythropoietin and transmitting the signal from one side of the membrane to the other to initiate a change in cell activity.

Identifier: GO:0004900
Parent terms: is a cytokine receptor activity
Aspect: molecular function
Evidence codes: IBA biological aspect of ancestor; IEA electronic annotation; ISS sequence or structural similarity

Genes annotated directly (1):
- EPOR (erythropoietin receptor): enables, ISS; IBA; IEA
